mRNA modification
Sus scrofa, Gene Ontology annotations

The covalent alteration of one or more nucleotides within an mRNA molecule to produce an mRNA molecule with a sequence that differs from that coded genetically.

Identifier: GO:0016556
Parent terms: is a RNA modification; is a mRNA metabolic process
Child terms with annotated genes: mRNA pseudouridine synthesis (10)
Aspect: biological process
Evidence codes: IBA biological aspect of ancestor; IEA electronic annotation

Genes annotated directly (2):
- METTL14 (methyltransferase 14, N6-adenosine-methyltransferase non-catalytic subunit): involved in, IBA; IEA
- METTL3 (methyltransferase 3, N6-adenosine-methyltransferase complex catalytic subunit): involved in, IBA; IEA

Genes annotated directly: involved in, IEA (6):
- A1CF (APOBEC1 complementation factor)
- ADAR (adenosine deaminase RNA specific)
- ADARB1 (adenosine deaminase RNA specific B1)
- APOBEC1 (apolipoprotein B mRNA editing enzyme catalytic subunit 1)
- CMTR1 (cap methyltransferase 1)
- WTAP (WT1 associated protein)

Further genes annotated to more specific terms (10):
RPUSD2, TRUB2, RPUSD3, PUS7, PUS1, TRUB1, DKC1, PUS3, RPUSD4, PUS7L
